Set: Lung V2 (HLCA)-ann Level 3-Lymphatic EC Differentiating
Species: Homo sapiens
Database: Enrichr library Azimuth 2023
Set type: marker genes of a cell type
Resource: https://azimuth.hubmapconsortium.org/

Genes (9):
- TCF4 (transcription factor 4)
- TFF3 (trefoil factor 3)
- TFPI (tissue factor pathway inhibitor)
- CAVIN2 (caveolae associated protein 2)
- TIMP3 (TIMP metallopeptidase inhibitor 3)
- CLDN5 (claudin 5)
- CCL21 (C-C motif chemokine ligand 21)
- IGFBP7 (insulin like growth factor binding protein 7)
- GNG11 (G protein subunit gamma 11)
